L-alanine import across plasma membrane
Rattus norvegicus, Gene Ontology annotations

The directed import of L-alanine from the extracellular region across the plasma membrane and into the cytosol.

Identifier: GO:1904273
Parent terms: is a amino acid import across plasma membrane; is a L-alanine transmembrane transport
Aspect: biological process
Evidence codes: IBA biological aspect of ancestor; IEA electronic annotation; ISO sequence orthology; ISS sequence or structural similarity

Genes annotated directly (4):
- Slc1a4 (solute carrier family 1 member 4): involved in, ISO
- Slc38a4 (solute carrier family 38, member 4): involved in, ISS; IEA; ISO
- Slc3a2 (solute carrier family 3 member 2): involved in, IBA; ISO
- Slc7a8 (solute carrier family 7 member 8): involved in, IEA; ISO
